# lymphedema-distichiasis syndrome

Organism: Homo sapiens
Source: DISEASES (Jensen lab), knowledge channel; confidence from 1 to 5

A syndrome characterized by lymphedema of the limbs and double rows of eyelashes that has material basis in heterozygous mutation in the FOXC2 gene on chromosome 16q24.1.

Genes annotated directly (1):
- FOXC2 (forkhead box C2): confidence 5, MedlinePlus

Identifier: DOID:0111509
Synonyms: hereditary lymphedema-distichiasis syndrome; LPHDST; lymphedema with distichiasis
Parent terms: is a autosomal dominant disease; is a syndrome; is a lymphedema
